Cell type: Lymphatic endothelial cell, Skin
Species: Mus musculus
Database: CellMarker 2.0
Cell Ontology: CL:0002138
Papers: Single-cell analysis reveals fibroblast heterogeneity and myeloid-derived adipocyte progenitors in murine skin wounds. Nature communications 2019 (PMID 30737373) | The serine proteases dipeptidyl-peptidase 4 and urokinase are key molecules in human and mouse scar formation. Nature communications 2021 (PMID 34716325)
Tissue: Skin
Condition: normal

Marker genes (5):
- Ccl21a (C-C motif chemokine ligand 21 (serine)): experiment (PMID 30737373)
- Cd3d (CD3 antigen, delta polypeptide): experiment (PMID 34716325)
- Lyve1 (lymphatic vessel endothelial hyaluronan receptor 1): experiment (PMID 30737373)
- Pdpn (podoplanin): experiment (PMID 30737373)
- Prox1 (prospero homeobox 1): experiment (PMID 30737373)
